Gene list: EFO21-ovary
Species: Homo sapiens
Database: Enrichr library Achilles fitness
Set type: genes whose shRNA knockdown changes the fitness of a cancer cell line more than in other lines
Resource: http://www.broadinstitute.org/achilles

Fitness increased (255):
AIF1L, SLX1B-SULT1A4, TSC22D3, SNAPC2, GATAD2A, GCLC, PPARGC1B, CCL8, POLB, FGFR1, CAPN12, SPR, PTGER3, ARSB, SLC39A13, ARID4A, TRIM43B, PTBP3, SLX1A-SULT1A3, KCNJ4, ATCAY, TRIM36, OR51T1, OR51F2, SLC25A23,
PLXNA1, PADI3, ENC1, SULT1A3, INSM1, PEX1, PGAM1, PKD2L2, ERBIN, RABL2B, KRT19, CST11, HNF4G, CTR9, SLC26A6, SERPINB2, HAL, OR3A2, APOO, CX3CL1, PDE4DIP, AGPAT2, CACNA2D3, EGFR, ANOS1,
CLK3, RNF212, MAN1A1, DAG1, CLEC3B, RAB17, KLK15, LRP12, TXNDC8, PCDH15, SMS, RGS11, CHI3L1, HNRNPA1, CD209, F2, PARP14, XCL1, KCNA6, PRSS12, ADAMTS18, ANXA4, SLC26A1, ZNF707, MTM1,
SNTB1, RNF130, BORCS8-MEF2B, SULT1C4, MAN2B2, ARID1A, LAMA3, RAB5B, GIT2, ERI1, SLC25A12, CWF19L1, SULT1A4, LYPLA1, OR6B3, SERPINA2, DNAH5, ZNF141, BPY2B, RPP25, ASMTL, FBXW11, FXYD1, STX6, PPWD1,
FASN, SERPING1, TBC1D25, EXOSC2, CDK4, SRGAP3, ZNF496, AQP3, TP73, ATG4B, ATP10A, BCAS2, PDK2, SLC16A5, RASAL1, EPCAM, ZNF800, SMARCE1, PRPF6, COX7B2, HSDL2, APOA5, ATXN7, ATN1, RABL2A,
PBX1, POLR2H, ZNF16, ACTL8, CNBP, PSMD2, SLC25A27, CSF1, IRF6, TRPM1, NME4, NPTN, MECP2, CDH3, UGT2B28, CPQ, PGF, TNFRSF19, MYL12A, CTU1, SLC25A4, ZNF860, IFNA21, DHX36, MDM2,
TNFAIP8, STAT6, PDE6D, DYNLL1, PON2, GJA9-MYCBP, FOXI1, IKZF4, FAHD1, KPNA3, RNF20, MEF2B, NTSR2, C11orf24, DRG2, EFEMP1, ALDH1B1, TVP23A, ZNF708, SRPRB, KIF5B, MYL12B, UHMK1, TCEA1, IFNA14,
TIAM1, PTPN1, SPTAN1, POLR2K, DLAT, KLHL4, ANXA1, PREPL, PRKDC, HPGDS, IMPG2, ELAVL1, TPK1, FBXL5, TULP4, NINJ1, KRT24, IGF2R, KIF5A, CUL1, STX12, RAB23, ARAP3, HIBADH, SMAD4,
XCL2, TNPO3, ETNK1, TWF1, CCL25, CDA, MXI1, LIPE, TRIM43, EPS15L1, SLC4A8, GALNTL5, ADPRM, STIL, PTRH2, NPC1, NELL1, BPY2C, GYS2, SCN11A, IGF2BP1, BPY2, IFNA5, TBC1D9B, OXCT1,
HNRNPA1P10, PFN4, CXCL1, PRKACA, ZNF124, PLSCR2, AGAP3, ZNF714, SCN1B, DGKQ, LEO1, NME6, SNHG29, ZBTB33, SMARCA4, SCARA3, TFAP2A, HNRNPH3, GRIA2, RSPO3, PLK2, GNB1L, ADAMTS1, FBXO11, PIK3R1,
SLC25A15, RBP2, LIMD1, CELSR1, SMARCB1

Fitness decreased (237):
RNF181, SDCBP2, SNRPF, TRIM50, H2AC18, SLC4A7, GPS1, CCNB1, ARPC4-TTLL3, TWIST2, SNRNP27, H2AC20, AHCYL1, RPS6, ACO2, CHD2, NUP214, SF3A1, ADAM12, IGF1R, CYC1, GNGT2, CHRFAM7A, ZNF213, EIF4A3,
AZIN1, TMED10, HRAS, TFG, RABGGTA, GRK2, TIRAP, HNRNPH1, NPEPPS, NME5, EPHA6, AREL1, NEDD8, MRPS21, GK2, POC1A, SET, MMP21, PSMD12, AFG3L2, NR1H2, EXOSC9, H2AC19, ERH, NUP205,
FBXW7, H2AC25, UBA1, RRM2, HSPA14, UIMC1, RPS15, EGLN1, DPYS, ZNF500, TM9SF3, SP5, PARP10, RBM10, TSPO, SBNO1, UBAP1, KLK11, ARF1, NUP58, MXRA5, PABPN1, HTR1D, DYNLT3, WARS1,
IL18, COPS8, ARPC4, HMGB1, PDCD6IP, NUP155, TEAD1, FKBP1A, TPTE, LTB4R, VPS37A, SLC39A1, PSMC3, SAE1, FGF17, CAPZB, ALG10B, METAP2, NUP54, TATDN2, FOXK1, PDCL3, FKBP1A-SDCBP2, GDF10, ELOB,
VCP, RBX1, GPR75, CALML4, QARS, ZNF146, LIPM, PMPCA, UBC, USP5, RFC2, CELA1, SFSWAP, ATP5PD, NPC2, H2AC12, CTNNBL1, RGS4, ITGAV, COPS5, DDX47, HNRNPA2B1, FBXO15, LIMK2, CCNG1,
KRTAP23-1, UBE2I, PSKH1, CYP2A6, NANP, SNW1, TXN, GREB1, RUVBL1, UBE2L3, SMU1, SLC6A18, PPP1R16B, LIG1, OIP5, LUC7L, BRD4, IGFBP4, HTT, PLAGL1, POLE, MFHAS1, ARF4, NEK2, CCT6A,
MICU1, ATP6V0C, MEN1, MELTF, SNRPB, CNOT7, VARS1, GAK, PLOD1, DNAJB4, ZFP36L2, PAX8, KCNE4, ARL9, MCM2, RDH10, ZNF197, EDF1, SF3A3, H2AC6, SF3A2, ADPRHL1, PRKAR1A, CBLB, PMM1,
HNRNPK, PIK3CB, SUPT16H, U2AF2, PPP1R7, PUF60, PNPLA5, CHST1, AK1, POLD1, CDK2, NXF3, ZNF514, PHB2, CTSG, POM121C, NAA15, CKAP5, NDUFS7, UFC1, COTL1, POLR2F, C1QBP, CNP, MAX,
GPX4, HBE1, SRCAP, CNGB3, NUMA1, CCL26, U2AF1L4, CLDN18, RPSA, CBLL1, PSMC5, TMEM126B, SOX4, BUB1B, CPSF1, STK38L, CHUK, EGR2, MRPL38, NAPG, ELMO3, ATP5F1A, NDUFB2, PIAS3, ATP5PO,
WEE1, IL7R, SNRPD2, TLE5, H2AX, TSG101, NOTCH3, DLST, HGS, SUMO2, EIF3F, HNF1B
